GOBP_ECTODERMAL_PLACODE_DEVELOPMENT
Homo sapiens, MSigDB 2026.2.Hs, GO biological process

ectodermal placode development

Exact source: GO:0071696

Members (8):
HDAC1, SIX1, SIX4, NRP1, FOXI3, PROX1, GNAS, HDAC2
